# regulation of homoserine biosynthetic process

Organism: Saccharomyces cerevisiae S288C
Source: Gene Ontology annotations
Aspect: biological process
Evidence codes: IGI genetic interaction

Any process that modulates the frequency, rate or extent of homoserine biosynthetic process.

Genes annotated directly (1):
- FPR1 (peptidylprolyl isomerase FPR1): involved in, IGI with HOM6 PMID:15470257

Identifier: GO:1901710
Synonyms: regulation of homoserine anabolism; regulation of homoserine biosynthesis; regulation of homoserine formation; regulation of homoserine synthesis
Parent terms: is a regulation of small molecule metabolic process; is a regulation of amino acid biosynthetic process
Regulates: regulates L-homoserine biosynthetic process
Child terms with annotated genes: negative regulation of homoserine biosynthetic process (1)
